# PMC4636226-pone.0141171.s004.xls-Genes Down mRNA-Unnamed 10

Organism: Homo sapiens
Source: Enrichr library Rummagene signatures
Set type: gene sets mined from supplementary tables of open-access papers
Resource: https://rummagene.com/

Labelled down (679):
CTNNB1, SCAF8, BCLAF1, ACIN1, DCTN4, DUSP5, NCOA7, REXO1, PIK3IP1, SATB1, ING3, NR1D2, SBDS, NOL4L, UPF1, BBX, MED13L, RNF145, ZFAND2A, SRGN, NIPBL, SDE2, IKZF5, KDM5A, NLRP1,
MGAT4A, ANKHD1-EIF4EBP3, SPOCK2, SRP68, DPM1, HIF1A, ELF2, FNBP4, P2RY10, PYROXD1, USP47, LRRC8C, AKAP8, EIF1AD, RBM39, SLC7A5, SAP30BP, FAM193A, PIK3CA, PARP6, TTC3, SIAH2, PNN, NR1H2, ZNF800,
SERINC5, BRD1, PLK3, YJU2, SQSTM1, WBP11, MTFP1, CIRSR, OGA, FHIP2B, CCNT2, ARFGAP1, PIAS1, MED17, CD5, HIPK1, PAG1, PNO1, RAPGEF6, HIP1R, PELI1, GPCPD1, TNFRSF10B, TUBA4A, SRSF2,
TMEM131L, ASB8, TAF1D, TNFRSF10C, RBM25, EAPP, RC3H2, SMNDC1, ARL8B, TBC1D10A, RGS1, MAPK8IP3, MAP2K7, MIEF1, TM2D3, CEMIP2, ARHGEF7, SLC5A6, USP3, RNF166, GPR183, THUMPD1, RERE, RASSF3, FBXO28,
SGSH, NINJ1, ZFP36, CLP1, TMEM245, RSBN1, RPS26, TOE1, HEBP2, OSM, ALG13, UVRAG, KAT7, LRRC37A2, SIN3A, FAM13A, METTL16, LSR, FOXK1, KDM6B, TNFRSF10A, PRKCQ, PIM3, TIPARP, MRM3,
STAT3, PDCD4, JOSD1, PPAN, DDX6, SIRT1, RRN3, DDX21, ADPRS, TGIF2, DCTN6, RB1CC1, RPS6KB1, WHAMM, OSER1, MED30, DDX24, USP15, SLC20A1, PDE4B, ZNF679, SRSF6, ZNF317, SNX29, IL4R,
PTP4A1, SAR1A, MAML2, PER1, LYPD3, IFRD1, CCR7, MXI1, AHCTF1, REV1, MBD5, CRLF3, SLC38A2, NXF1, DBF4, RANBP2, GADD45B, ATF7IP2, PCNX1, JMJD1C, SRRM2, ARID4B, COQ10B, RCE1, DOCK10,
MED13, IFNGR1, UHRF2, SNN, CUL3, PAFAH1B2, UTP23, CUL5, NR4A2, PLCG1, VAMP1, EIF5, FCHSD2, EZR, EIF2AK3, FZR1, CCNL2, ATXN7, DHX40, KAT6A, ATG4D, CHPT1, RAB8B, AK5, UBE2H,
MIDEAS, MAN2C1, ERCC5, DENND6A, LPAR2, OSBP, ZC3H12D, PHC3, FBXL12, ATP2B1, IL6ST, GIGYF2, ZEB1, SLC2A3, CHD1, FAM193B, PASK, CELF1, RGS2, FRYL, SLC2A14, IREB2, CTC1, TCERG1, SFI1,
ARMH1, MSL2, NFE2L2, FBXO3, ELF1, ZSCAN25, CD83, ATOSA, RBM34, ZNF394, SYPL1, WDR48, PPM1B, GNAQ, NAMPT, FOXO1, GLUL, TIMM10B, MAML1, SMCR8, S1PR1, TENT5C, CDKN1B, GABARAPL1, ZNF687,
GSPT1, SINHCAF, PAN3, KDM6A, DHX36, KDM3B, SLC25A36, JUND, JMJD6, SNX29P2, MED6, MGAT5, RBBP6, SEC14L2, AAR2, GOLT1B, DDX47, WDR74, ZBTB7A, ADNP2, RPS17, APBB1, SLC12A6, EIF1B, SOCS1,
TAMALIN, CREM, ZNF722, SERINC1, BROX, EIF1, MIS12, MTMR6, PRPF38B, ZNF362, TMEM63A, ELK4, RNF4, TLK2, SF1, GTPBP4, TIAM1, OTULINL, ZC3H13, MYO15B, RELA, JADE1, CNST, RPS26P11, TFRC,
ZNF274, BSDC1, HLA-DRA, FAM133A, SART3, PGGHG, CRY2, DDX3X, FURIN, RNF6, DGKA, NGDN, ISCA1, BEX2, FASN, SPTY2D1, CD55, RFC1, MAP4K4, RNF25, LAMTOR3, SPATA13, HBP1, DUSP11, SLA,
PPP1R16B, ZBTB17, PLA2G6, CCDC137, ELOA, DNAJA2, THRAP3, MIER1, SETD5, DIS3, TGFBR2, LUC7L3, DPP8, DNAJB6, CLASRP, MPHOSPH10, DHRS3, ARIH1, YTHDF3, RNMT, THAP7, NUP153, HSPA13, ETF1, LRRC37A3,
DUSP16, MEPCE, KANSL2, NGRN, CDK12, NFKB1, SELENOK, SP3, FBXO34, LEPROTL1, SREBF1, YPEL5, ZNF486, NCOA3, IRF2BP2, KLF3, TRMO, FAM133B, BCL3, ACBD3, TRAF1, SPTBN1, WDR33, HIVEP1, PLEKHA2,
ASNSD1, SRRM1, YJU2B, FOXP1, CASK, RAB30, MAU2, TNFRSF10D, SEC62, WTAP, CUL2, ATXN1L, COQ8A, ABCF3, SRSF11, GADD45A, GCC1, ZNF276, HECTD1, BTG1, TRERF1, LRRC37B, EML4, WWP1, MEF2D,
MIDN, BRWD1, IP6K1, TNFRSF25, PRNP, PRDM2, HBB, NCOA5, PHF12, ZSCAN18, FOSL2, RBM12, MAP3K1, CREBBP, TSPAN18, RAB11FIP4, ZNF735, CLK1, CCR4, IRS2, CSGALNACT2, MAPK1IP1L, PIK3R1, FASTKD5, ZRANB1,
YTHDF1, RAE1, IST1, PPIG, BCAS2, PFKFB3, CEBPZ, KHNYN, ZBTB10, SKI, TOR1AIP1, MPP7, RRN3P2, RAB21, CCNT1, CDR2, BNIP3L, BAG5, SNRK, PRRC2C, ABHD17B, DMTF1, PPM1A, NR3C1, ZFP36L2,
BCL9L, DPH1, BAG3, SAMSN1, RHOH, CRYBG1, MBIP, SGTB, TCP11L2, NOP58, SETD2, DYRK1A, PCF11, JUN, PRKCA, FAM177A1, TBC1D15, BAZ2A, VIRMA, SESN3, DHX8, CCDC28A, ARHGAP5, NDEL1, TGIF1,
GCC2, CBX4, ABCA7, FTH1, ERCC3, WDR20, AEN, KLF11, CCNL1, RCL1, BACH2, RAB5A, PHF3, HSPA9, RABGGTB, PSMD12, ZNF506, PPP4R3A, GOSR1, PRP4K, HBA2, SLC7A6, HNRNPH1, OTUD4, ZC3H7A,
MLLT3, FCER1A, CSNK1D, CRNKL1, DUS3L, DNTTIP2, GTF2B, SUPV3L1, G3BP2, SLU7, PIK3CD, SETD1B, KIF5B, RSF1, COL6A2, NXT1, GPR132, ARHGEF18, METRNL, AP1G1, CLK3, RGCC, ANKHD1, LUC7L, NSMCE3,
CELF2, TP53BP2, FBXO32, MOAP1, RNF125, CLK4, ABCG1, RO60, THRA, TRIM13, AAK1, DDX56, KLHL24, RHOT2, ELMO1, LIMK2, CTDSPL2, KCTD5, FBXL3, DDIT3, TENT4B, KDM3A, GPR18, TUT4, ZNF3,
LMBR1L, TYW1B, FANCA, SMAD4, CGRRF1, SECISBP2L, UBE2B, ZC3H12A, STK4, CDKN1A, PPARD, AFF4, HBA1, CNOT6L, PHC1, CSRNP1, VPS37B, KLF16, BCL11B, MTERF4, PILRB, PPAN-P2RY11, RNF19A, MAP3K14, POLR3E,
KDM2A, SC5D, XAB2, GET4, OGT, REST, PDP1, RCAN3, RBM5, GABARAPL3, RORA, MAFK, PDE4D, FUBP1, CAMK2D, PTGER4, SIK1, NECAP1, B4GALT1, PKD1, ARRDC2, TMEM167B, BMAL1, ANKRD12, FBXO33,
BEX1, TRMT10C, PGRMC2, TYW1, TFIP11, HBD, ZNF644, ZNF830, CCNH, RBM38, SBNO2, SDCBP, WDR43, SFPQ, KBTBD2, RBM27, KCNQ1, USP36, ARID5A, HAUS3, BIRC3, ZBTB18, ARID1B, CSGALNACT1, USP11,
PIP4P1, NUP54, ARL4C, PPP6R3, DYNLT1, ATG16L1, CD28, ICOS, QRICH1, TNIK, LRRC37A, FOXJ3, COG3, KMT2E, SYAP1, SFXN1, PHF5A, CARMIL2, CDK16, PNPLA8, YWHAG, DHX38, USF1, NFRKB, FAM53C,
ITPKB, SARAF, KLHDC2, SLC25A37, FAM76B, SMAD7, CAMK4, MUL1, SLC25A28, R3HDM2, ACTN1, LRIG1, GMEB2, GRWD1, PPP1CB, CCDC59, SPEN, KRR1, ANKRD44, CHD2, NOL11, ZNF395, SUN1, NRBF2, DNAJB1,
RSRC2, CDK17, ZNF622, PDE7A

Study: PMC4636226
